Organism: Homo sapiens
Source: Enrichr library Jensen DISEASES
Set type: genes associated with a disease
Resource: http://diseases.jensenlab.org/

Genes (10):
C19orf12, GCSH, GLDC, GLRX5, GRID2, HAP1, L2HGDH, PFAS, WDR45, WIPI1

Gene list: alcohol-related neurodevelopmental disorder
